Organism: Homo sapiens
Source: Enrichr library DisGeNET
Set type: genes associated with a disease
Resource: https://www.disgenet.org

Genes (23):
AP3B1, AREG, BRCA2, CXCL8, CXCR4, CYP3A4, CYP51A1, DECR1, FANCD2, FGFR2, FMN1, HPS1, HSD17B6, IL10, IL18, IL6, ITGB2, LTBR, POR, PSEN1, TNF, TRIM21, TXNRD1

Gene list: CONSTRICTING BANDS, CONGENITAL
